# mesangial proliferative glomerulonephritis

Organism: Mus musculus
Source: Alliance of Genome Resources disease annotations
Evidence codes: IEA electronic annotation

Inflammation of the renal glomeruli characterized histologically by proliferation of MESANGIAL CELLS and increase in the MESANGIAL EXTRACELLULAR MATRIX.

Associated genes (12):
- Cx3cl1 (C-X3-C motif chemokine ligand 1): marker via orthology, IEA based on Cx3cl1 (Rno)
- Cx3cr1 (C-X3-C motif chemokine receptor 1): marker via orthology, IEA based on Cx3cr1 (Rno)
- Fbn1 (fibrillin 1): marker via orthology, IEA based on Fbn1 (Rno)
- Fgfr1 (fibroblast growth factor receptor 1): marker via orthology, IEA based on Fgfr1 (Rno)
- Gadd45g (growth arrest and DNA-damage-inducible 45 gamma): marker via orthology, IEA based on Gadd45g (Rno)
- Itga8 (integrin alpha 8): marker via orthology, IEA based on Itga8 (Rno)
- Nr4a1 (nuclear receptor subfamily 4, group A, member 1): marker via orthology, IEA based on Nr4a1 (Rno)
- Pdgfd (platelet-derived growth factor, D polypeptide): marker via orthology, IEA based on Pdgfd (Rno)
- Ptger2 (prostaglandin E receptor 2 (subtype EP2)): implicated via orthology, IEA based on Ptger2 (Rno)
- Ptgs1 (prostaglandin-endoperoxide synthase 1): implicated via orthology, IEA based on Ptgs1 (Rno)
- Rapgef1 (Rap guanine nucleotide exchange factor (GEF) 1): marker via orthology, IEA based on Rapgef1 (Rno)
- Vwf (Von Willebrand factor): marker via orthology, IEA based on Vwf (Rno)

Further genes annotated to more specific terms (24):
- Myoc (myocilin)
- Ep300 (E1A binding protein p300)
- F5 (coagulation factor V)
- Il1b (interleukin 1 beta)
- Tgfbr2 (transforming growth factor, beta receptor II)
- Dgke (diacylglycerol kinase, epsilon)
- Cfhr4 (complement factor H-related 4)
- Ccr6 (C-C motif chemokine receptor 6)
- Prf1 (perforin 1 (pore forming protein))
- Sparc (secreted acidic cysteine rich glycoprotein)
- Ccn2 (cellular communication network factor 2)
- Pfn1 (profilin 1)
- Tslp (thymic stromal lymphopoietin)
- Cxcr1 (C-X-C motif chemokine receptor 1)
- C3 (complement component 3)
- Edn1 (endothelin 1)
- Cfh (complement component factor h)
- Sox18 (SRY (sex determining region Y)-box 18)
- Angpt2 (angiopoietin 2)
- Cdk2 (cyclin dependent kinase 2)
- Fn1 (fibronectin 1)
- Cdkn1b (cyclin dependent kinase inhibitor 1B)
- Cfb (complement factor B)
- Ccl2 (C-C motif chemokine ligand 2)

Identifier: DOID:4783
Synonyms: mesangioproliferative glomerulonephritis
Parent terms: is a glomerulonephritis
Child terms with annotated genes: Chronic Mesangial Proliferative Glomerulonephritis (24)
